CARBARYL
Homo sapiens, DSigDB

Evidence: ChEMBL activity

Targets (2):
- GAA (alpha glucosidase): Potency 35481.3 nM
- HSD17B10 (hydroxysteroid 17-beta dehydrogenase 10): Potency 31622.8 nM; Potency 39810.7 nM
